Organism: Homo sapiens
Source: Harmonizome dataset GO Biological Process Annotations 2025
Set type: biological process
Association: gene-biological process associations from curated gene annotations
Measurement: association by literature curation

Genes (8):
- SLC6A20 (solute carrier family 6 member 20)
- PDZK1 (PDZ domain containing 1)
- SLC22A16 (solute carrier family 22 member 16)
- SLC22A4 (solute carrier family 22 member 4)
- SLC7A6 (solute carrier family 7 member 6)
- SLC22A5 (solute carrier family 22 member 5)
- SLC25A29 (solute carrier family 25 member 29)
- SLC6A12 (solute carrier family 6 member 12)

Gene set: amino-acid betaine transport
The directed movement of betaine, the N-trimethyl derivative of an amino acid, into, out of or within a cell, or between cells, by means of some agent such as a transporter or pore. (Gene Ontology, GO_0015838)
Link: http://amigo.geneontology.org/amigo/term/GO:0015838
